Organism: Homo sapiens
Source: Harmonizome dataset HMDB Metabolites of Enzymes
Set type: metabolite
Association: protein-metabolite associations by manual literature curation
Measurement: association by literature curation

Genes (39):
B3GALT5, B3GNT5, CD1A, CD1B, CD1C, CD1D, CD1E, CPTP, GBA2, GBGT1, GLTP, GLTPD2, GM2A, GPAA1, LBP, NPC2, PIGA, PIGB, PIGC, PIGF, PIGG, PIGH, PIGK, PIGL, PIGM,
PIGN, PIGO, PIGP, PIGQ, PIGS, PIGT, PIGU, PIGV, PIGW, PIGX, PIGY, PIGZ, PLEKHA8, PLEKHA8P1

Set: Ganglioside GT2 (d18:0/18:1(9Z))
Link: http://www.hmdb.ca/metabolites/HMDB12027
